Complement decay-accelerating factor (CD55)
Therapeutic Target Database, clinical trial target

Gene: CD55
Synonyms: DAF; Complement decayaccelerating factor; CR
Function: Interaction of daf with cell-associated C4b and C3b polypeptides interferes with their ability to catalyze the conversion of C2 and factor B to enzymatically active C2a and Bb and thereby prevents the formation of C4b2a and C3bBb, the amplification convertases of the complement cascade. Inhibits complement activation by destabilizing and preventing the formation of C3 and C5 convertases, which prevents complement damage. This protein recognizes C4b and C3b fragments that condense with cell-surface hydroxyl or amino groups when nascent C4b and C3b are locally generated during C4 and c3 activation.

Drugs by highest clinical status
Phase 2: Coxsackievirus A21 (inhibitor)
Phase 1/2: PAT-SC1; Onyvax-105
